Transcription factor: FOXD2 (forkhead box D2)
Species: Homo sapiens
Database: ChEA3 tissue library, hematopoietic
Content: genes co-expressed with the factor in samples of this tissue

Co-expressed genes (300):
AC004754.3, RP13-140E4.1, RP11-332L8.1, RP11-39E3.4, RP11-3K24.2, RPL23AP85, PLA2G10, PLCD3, OPA3, RP5-994D16.11, FFAR4, SULT2A1, DACT3, HMGB1P39, ZFP14, CMB9-22P13.1, FITM2, SLC24A2, DMBT1L1, TSLIG3C, BECN1P2, TCF23, METTL8, POC1B, RPL21P111,
ACTG1P9, VILL, CA6, STRA6, DENND2C, Z97634.3, RP3-514P16.1, NR1I3, DUX4L9, RP1-34L19.1, CHST6, RP11-58E21.1, LRMDA, IQANK1, TRPM3, SH2D3A, TLCD2, CYP2B7P, SIX3, HNF4G, SLC25A45, LDHBP1, RP11-453D21.1, GTF2IRD1, PDE4C,
RP11-492M23.2, USHBP1, RAD51AP1P1, RPLP0P2, PROSER3, FBXL8, C3orf70, PROM2, SAMD5, RP1-296G17.3, SLC46A1, HAP1, RP11-734J24.1, FAM3A, RPL13AP25, KB-1980E6.2, MGAT4C, RPSAP33, TMED6, PGCKA1, AL360294.1, TTYH1, MPLKIP, RBM22P2, MOBP,
DMWD, GDA, KIRREL3, PCDHA4, MAPT, PCDHB1, HES2, DNAL1, MAPK8IP2, NTNG1, SHISA2, SHISAL2A, FGF8, PLPP2, TRIM73, ADAM29, GALNT16, MRPS17P1, MOGAT3, ZNF716, MDS2, ADAMTS4, HSD17B13, ARHGEF4, MARVELD3,
PLA2G4C, BNIP3P37, DSG3, LRRC74BNL, HAMP, TSHZ2, RP11-267J23.1, SHH, NOTCH4, VMAC, MARCKSL1P2, PRKN, ZBTB8B, MZT2A, OTUD7B, RNF157, DRAXIN, PTPN3, PIGP, TMEM145, NAP1L6P, RPL7P41, TACC2, ADM2, C5AR2,
AC009784.4, ACOT11, FRMD1, PHYHD1, CFAP299, RP11-46I8.1, SLITRK5, CTD-2547L16.3, MTND4P30, ACOXL, ASGR1, UNC45B, TYRO3, RPS3AP26, CAMK2B, CHST5, DCD, RP11-628J14.1, PRSS27, TFAP4, RP11-286N22.8, SEZ6, BMPR1A, CIBAR1P2, RP11-347J14.4,
TIPE3, PCDHGA8, RP11-15G8.1, RPL13AP20, ZKSCAN3, RPS3AP6, RND2, TTLL9, RP11-50D9.1, GARRE1, PTGES3L, AL354828.2, CNN1, RP11-354K4.1, NPFFR1, TMPRSS4, SLC1A6, MPV17L, RNF207, VSTM4, FBXO27, HFE, SLC7A14, SSTR2, SYNPO2L,
ZNF713, SLC60A2P1, SLIRP-OT1, ZNF519, DOCK8-AS1, RP11-627K11.1, MALL, ZNF843, PTGR2, EEF1A1P11, PYGM, PDLIM3, OLA1P3, CA5A, CPT1C, CYP3A43, PDXDC2P, RPS3AP5, GPR83, AC010468.1, CATSPERG, PLEKHA1, DENND2A, ZNF382, CFAP74,
TRPM4, DISP2, GREB1, RP11-336N8.3, SLC25A42, CCNI2, ARL4AP2, GLB1L3, STAC2, SCIN, RP11-231P20.2, SLC52A1, SPIRE2, GJD2, AC073065.3, GPC2, PLA2G12A, RIMKLA, FAM221B, IYD, BHMT2, AC110926.4, CFAP221, RPL21P39, ESRRB,
IZUMO2, LRWD1, EEF1A1P13, RP11-51O6.1, PIGR, TMA16, TMEM52B, TPH2, C12orf60, RIMS2, SPRED3, RAB42, RPL7P44, RPL7P6, SLC51A, GLB1L2, AC005281.1, SERPINA10, LRRC74B, CCNB3P1, CCDC81, CFAP68, SPATA21, CBS, STRIP2,
MYH7B, BCAS4, ZNF556, C2orf92, TSPYL5, CEACAM19, SLC38A9, TMEM150B, NRXN3, OPRD1, FER1L4, NIPAL1, GGT6, HINFP, RP11-111M22.2, CHDH, TMEM119, ABCC6, GTF2IRD2, PODNL1, MYO15A, MAS1, SLC6A17, KSR1P1, CH17-184J24.5,
RP11-483E23.12, RP11-536P16.11, AC005042.1, AC006499.9, AC007322.5, AC008622.1, AC008641.1, AC011380.1, AC012363.1, AC016734.1, AC018902.1, AC022210.1, AC026449.1, AC055866.1, AC069499.1, AC073130.2, AC091304.1, AC098784.1, AC104581.1, AC105009.1, AC126407.1, AL049872.1, AL138751.1, AL158839.1, AL356135.1
